# HP_COGNITIVE_REGRESSION

Organism: Homo sapiens
Source: MSigDB 2026.2.Hs, Human Phenotype Ontology

Cognitive regression. Loss of cognitive developmental skills, as manifested by loss of developmental cognitive milestones. []

Members (7):
- CNKSR2 (connector enhancer of kinase suppressor of Ras 2)
- MECP2 (methyl-CpG binding protein 2)
- SNAPC4 (small nuclear RNA activating complex polypeptide 4)
- MARK2 (microtubule affinity regulating kinase 2)
- TTC19 (tetratricopeptide repeat domain 19)
- EPRS1 (glutamyl-prolyl-tRNA synthetase 1)
- CAPRIN1 (cell cycle associated protein 1)

Exact source: HP:0034332
